Organism: Homo sapiens
Source: ChEA3 tissue library, muscle
Content: genes co-expressed with the factor in samples of this tissue

Co-expressed genes (300):
ZNF814 MDM4 AGO3 ZNF8 LRCH3 ZNF440 LRIG2 ZNF431 BAZ2B ZBTB37 HYCC2 ZNF789 VPS13B NAIP SMAD2 ZNF264 VPS53 MPV17L POLR2J3 PHC3 SCAI SLC60A2 GK5 ZNF141 ATAD2B
SHPRH AP3B2 ZNF891 FBXL20 USP49 TYW5 ZNF445 CSPG4P12 MBD5 CFLAR NKTR DGKH ATP6V0A2 LHFPL5 GAPVD1 CATSPER2 SSBP2 NR2C2 USP34 FRYL SYNRG NCOR1 KMT2C ZNF70 CRLF3
HERC2P9 HECTD4 ZNF529 PEX26 MON2 MLANA SMG1 ZNF506 BPTF SFXN2 RP11-386I23.1 CROCCP3 BMS1P1 TET2 HOOK3 ARID1B ZBTB25 SNX29P2 INO80D ZNF26 ASH1L ZNF660 RBM28 RP11-9J18.1 GPATCH2L
EXOSC6 TIGD1 ANKRD36 ZNF674 ZNF207 NF1 PLEKHM1P1 ZNF549 ZNF483 ZNF382 F2RL3 MAPKAPK5 SIDT1 UVSSA PROM2 ZNF621 CHD2 ADGB PCDHGA8 NPIPB4 POLR2J2 ZNF562 ZNF154 XPNPEP3 ACOT11
SMG1P3 ZNF430 ZNF791 SPIB GABPB2 RP11-551L14.4 UBN2 NOL9 SZT2 TMEM236 AAK1 C2orf92 ANKRD36B ZNF587B PDZD7 RP11-15J10.8 ANKLE1 PFN1P2 MED28 FMO5 RP11-453N18.1 SPIRE2 CAPS INTS6 SMG1P1
LRRC57 POU5F2 LCOR SLC4A5 SCAF11 SANBR WDR73 PLEKHA1 ZNF557 KIAA0825 HINFP KMT2A REL RP11-484L7.2 ZNF101 PHIP DIP2A C3orf62 RP11-124L9.2 IKZF3 KANSL1 ZNF713 LAT2 EHMT1 TNRC6B
INPP5B ZNF347 FUT2 GPALPP1 NAA25 ZFP14 CPLANE1 HYKK BIRC6 CCDC144BP RP11-274B21.1 SGK3 CYP1A2 RPS6KA5 GPR37L1 SLC35A3 ARL17B ATXN3 AC024560.3 ZNF793 NHLRC2 HYPK SPN C2CD3 RP11-111M22.2
SLC35E3 TMC2 PLPP2 CNKSR3 ZNF7 ZNF121 ANKRD12 DNHD1 BCL2L14 ZNF233 SYNE1 BRWD1 PAAF1 DLEU1 TOR1AIP2 YIPF4 GTF2IP7 LINS1 SMG1P5 ZNF675 ZNF611 LONP2 POC1B FAM227A BRAF
ZNF283 PTPN7 ZNF780B RABGAP1L KMT2E FAM106A ERVW-1 GATAD1 MKLN1 ZNF320 ACSBG1 AC000367.1 AC156455.2 EFCAB5 AC004076.7 HELB GOLGA2P5 ZNF37A PDE12 CTCFL AC092881.1 RP11-454F8.2 GDAP2 RALGAPA1 BCLAF3
ZNF234 CARF THADA ZNF714 DDX50P1 MGA LA16C-431H6.6 ARIH1 TTC34 MDN1 N4BP2L2 TAF1 ZNF546 EPB41L4A SEC14L6 CHST12 ZNF44 ARL10 NFAT5 ZNF280D FAM135A SACK1F CATSPERG NOPCHAP1 ZNF493
ALMS1 ENOSF1 MARVELD3 IL12RB1 RP11-44D5.1 NRDE2 TCF23 TMEM33 ANKS4B AVL9 CASP10 CTD-2026D20.3 BDP1 CCL22 CHD9 SETD2 HMBOX1 ABCB9 IRGQ ZDHHC21 RP11-619A10.1 TEX35 REPS2 LINC02210 C2orf81
RP11-1023L17.1 GPR82 TPRXL PLEKHA3 MYO15A UGT1A1 TSEN2 LRRC74B ESR2 FLVCR1 AKAP5 RP5-1198O20.5 CENPC SPDYE16 AL136097.1 ZNF426 ADAM32 ALG9 PIAS2 GPR155 MACROD2 CHP2 RP11-646I6.3 MYCBPAP TCF7

Transcription factor: ZNF587 (zinc finger protein 587)
